Phenotype: Increased heart rate variability
Species: Homo sapiens
Database: Human Phenotype Ontology gene annotations
Description: Increased variation of beat-to-beat intervals of the heart that occurs in conjunction with the respiratory cycle.
Identifier: HP:0031862
Parent terms: is a Abnormal heart rate variability

Genes with this phenotype in their diseases (1):
- CACNA1D (calcium voltage-gated channel subunit alpha1 D): sinoatrial node dysfunction and deafness (OMIM:614896, 6/6)
